Organism: Homo sapiens
Source: ChEA3 tissue library, lung
Content: genes co-expressed with the factor in samples of this tissue

Co-expressed genes (300):
LYPLAL1, SWI5, VCF2, NT5C3A, ARMCX6, GTF3C6, SVIP, PDCD10, LYRM1, CGRRF1, H2AC6, LSM1, CAMTA1, PIP4P2, NT5M, GET1, LY6G5C, ZNF271P, SNCA, OST4, METTL21EP, ZCCHC17, CRYL1, ST3GAL3, PLAAT1,
CCT6A3P, ITGB3BP, LAMTOR1, KIF2A, PLEKHA8P1, DIMT1, PCMT1, ALOX12, AC007906.1, GP6, PTP4A2P2, HEXIM2, RP11-1180F24.1, CFAP161, SCGB1C2, WASHC3, TNNC2, RAB4A, KIAA1586, CABP5, TBPL1, PPBPP2, JSRP1, PLA2G12A, RGS6,
NDUFA6, TXNL4B, FKBP1B, OR2B6, RCHY1, AIG1, CPNE5, GLYATL1P2, RP11-578F21.9, MTHFD2L, ITGA2B, GFI1B, FARS2, LY6G6F, TRBV7-5, TREML1, NDUFAF3, DYTN, RUFY1, NFE2, NAT8B, HBQ1, ANKRD55, CXCR2P1, SPX,
RP3-370M22.8, GRAP2, CCT6A2P, STMP1, HYAL3, SPIN2B, PXT1, RGS10, LY6G6D, PTCRA, NMNAT3, MAP3K7CL, PCP2, CMTM5, MIR1199, TRAPPC1, TUBA8, RP11-142C4.5, RSPH14, MPIG6B, SCGB1C1, MLH3, DDX11L2, ACRBP, TMEM40,
TTC33, NDUFAF4, CLEC1B, RP11-550F7.1, DYNLRB1, PPBP, AP000705.8, AQP10, ARPC1B, CARD19, RGS18, GPR55, AKAP19, DAPP1, GATA1, PRKAR1B, PGRMC1, SCFD2, ENKUR, RAB37, MTFR1L, GP1BA, MARCHF2, MED12L, ATL1,
FAM32A, YIF1B, PF4, MAX, MFSD2B, GP9, INKA1, LGALS12, DAMA-236L13.19, GRB14, ACCSL, NT5C3AP1, GLA, SKP1, GSTA6P, SNRPN, DDX11L9, SPDYC, GNG11, CETP, RP11-673C5.1, KIF28P, CRBN, ZFAND1, XK,
RP11-142C4.4, ACP1, MTRF1L, PARK7, EGF, OR2B2, ASS1P1, PVALB, GNAZ, SDHAF2, EMC3, ZFAND2A, FRMD3, ARMC8, EFHC2, HEMGN, SMIM5, XPNPEP1, TRIM58, SLFN14, ZFAND2B, P2RX1, AC093616.4, GLYATL1P1, GMPR,
SMIM3, UIMC1, MINDY1, POLR2G, CKLF-CMTM1, VN1R110P, DDX11L16, TUBB1, SCLT1, ZMYND12, LIMS1, RHCE, RRM2P3, AGBL5, SELP, BBLN, PTGES3L-AARSD1, RSU1, SEPTIN5, PRTFDC1, BSCL2, UQCR11, TMEM91, CTC-435M10.3, DNM3,
GPX4, LAMP5, SSX2IP, H1-6, PADI4, BEND2, TP53TG3D, BECN1, PDZK1IP1, TCTA, BANK1, TUBA4A, DYNLL1, NUTF2, TMEM219, AL356053.1, TMEM185A, GASK1A, H3C10, RAB32, GRTP1, ETFRF1, TLK1, CEP162, AP000580.1,
RP11-578C11.2, P2RY12, PRUNE1, RP11-798K23.5, MORC1, MPP1, PRIMPOL, ILK, ACSBG1, PF4V1, CA2, CIDECP1, RBX1, CHRNA2, THEM5, CDH20, SERF2, TRPC2, FO538757.2, RABIF, DCLRE1A, ITGB3, TSPAN33, SNAP23, SLC39A3,
GNB5, NIPSNAP3B, GP5, GABARAPL2, CCDC175, WWOX, PGBD4P1, BEX3, NRGN, TMCC2, SCN1B, CLK3P2, OAZ1, DNAJC4, FTH1P15, ACTR10, TMEM50A, DAD1, DDX11L1, UBE2F, DDX11L10, MMD, CAVIN2, TPT1P4, RP1-34B20.4,
U47924.6, STON2, MLC1, PIP4K2A, GUCY1B1, SLC50A1, NDUFA5, COMMD7, DDX11L5, MPL, NCBP2L, TMEM140, CTSA, EIF2B2, MFAP3L, ZNF185, CCDC18, EFCAB13, GNG8, E2F6P4, PPCS, ANK1, MAD2L1BP, CAPN11, CNST

Transcription factor: SMYD3 (SET and MYND domain containing 3)
